Set: LRP11
Species: Homo sapiens
Database: Enrichr library BioPlex 2017
Set type: proteins that physically interact with the named protein or belong to its complex
Resource: http://bioplex.hms.harvard.edu/

Genes (14):
CD1B CLEC12A GINM1 IL27RA LRRTM1 LYPD1 LYZL2 P2RX2 PLA2G10 PON2 SRPRB ST8SIA4 TAFA3 TAFA4
